Organism: Homo sapiens
Source: Probes & Drugs

Targets (9):
- ALDH1A1 (aldehyde dehydrogenase 1 family member A1): biochemical pActivity 4.75
- HPGD (15-hydroxyprostaglandin dehydrogenase): biochemical pActivity 4.45
- HTT (huntingtin): biochemical pActivity 5.5
- KMT2A (lysine methyltransferase 2A): biochemical pActivity 5.15
- LAP (Laryngeal adductor paralysis): biochemical pActivity 5.11
- MEN1 (menin 1): biochemical pActivity 5.15
- NPC1 (NPC intracellular cholesterol transporter 1): biochemical pActivity 5.25
- PTPN11 (protein tyrosine phosphatase non-receptor type 11): biochemical pActivity 5.65
- RORC (RAR related orphan receptor C): biochemical pActivity 4.7

Compound: WAY-324593
